Organism: Mus musculus
Source: CellMarker 2.0
Tissue: Stomach
Condition: normal

Marker genes (9):
- Msi1 (musashi RNA-binding protein 1): experiment (PMID 16178889)
- Lrig1 (leucine-rich repeats and immunoglobulin-like domains 1): experiment (PMID 31422913)
- Bmi1 (Bmi1 proto-oncogene, polycomb ring finger): experiment (PMID 31422913)
- Tnfrsf19 (tumor necrosis factor receptor superfamily, member 19): reported as Troy; experiment (PMID 31422913)
- Lgr5 (leucine rich repeat containing G protein coupled receptor 5): experiment (PMID 23553870, 24340024, 25605613, 31422913)
- Cd44 (CD44 antigen): experiment (PMID 25605613)
- Sox2 (SRY (sex determining region Y)-box 2): experiment (PMID 31422913)
- Runx1 (runt related transcription factor 1): experiment (PMID 31422913)
- Bhlha15 (basic helix-loop-helix family, member a15): reported as Mist1; experiment (PMID 31422913)

Cell type: Stem cell, Stomach
Cell Ontology: CL:0000034
Papers: Defining the Identity and Dynamics of Adult Gastric Isthmus Stem Cells. Cell stem cell 2019 (PMID 31422913) | Expression of a candidate marker for progenitor cells, Musashi-1, in the proliferative regions of human antrum and its decreased expression in intestinal metaplasia. Histopathology 2005 (PMID 16178889) | Corneal endothelial cell fate is maintained by LGR5 through the regulation of hedgehog and Wnt pathway. Stem cells (Dayton, Ohio) 2013 (PMID 23553870) | Distribution of LGR5+ cells and associated implications during the early stage of gastric tumorigenesis. PloS one 2013 (PMID 24340024) | The use of murine-derived fundic organoids in studies of gastric physiology. The Journal of physiology 2015 (PMID 25605613)
